Organism: Homo sapiens
Source: ChEA3 tissue library, hematopoietic
Content: genes co-expressed with the factor in samples of this tissue

Co-expressed genes (300):
ACER2, NTSR2, LYST, PDE9A, RP11-216N14.7, RP11-315D16.2, RP3-476K8.4, RP11-474L23.3, B3GNT4, CAMK2G, RIOK2, NCBP2, UQCC1, FYCO1, HMGB1P32, SULT1A2, RP11-458D21.5, RP11-561B11.2, RHOBTB1, RP11-308D16.2, GORASP1, AKR7A3, MUSTN1, RAB7B, NOA1,
CFAP44, TRIM65, MTND5P23, STIMATE-MUSTN1, RP11-651P23.4, RP11-4K3__A.3, EPB41L5, PCDHAC1, RP11-325L12.3, ATG5, POLR2J2, RAB4A, SRSF4, TGIF2-RAB5IF, MAP4K2, RP11-285M22.2, PON2, WFDC2, IKBKG, TMEM187, RP11-353N4.5, BMS1P2, NBPF10, SUMO2P12, TRIM3,
AC087350.1, TRPV1, ATP5MF-PTCD1, SEMA6A, ERCC6L, HAUS7, FAM86HP, LETMD1, SCAF4, ESS2, TRADD, CCL27, CDK5P1, THUMPD2, PRSS55, FAM193B, ZBTB7C, NDUFAF1, GALNT15, MTND5P14, RP11-235E17.5, POF1B, HNRNPA3P8, CAPZA1, KCNMB3,
CHCHD2P2, RIPK2, GPR18, MIER3, HARS1, STRIP1, KRIT1, MTND2P2, RP11-274J15.2, RP4-580O19.2, STRN4, KCNMB2, TEPSIN, CEP290, AC005154.7, P2RX1, ATF6, PIK3R5, PARP4, RP1-138B7.4, RP11-74C1.2, DIABLO, RP11-574M7.2, OR6M1, DUXA,
ANO4, RP11-278L15.3, CFL1P1, MUS81, UBE2D2, AC073610.5, UQCRFS1, TARDBPP2, AC007256.5, CTD-2290P7.1, MTND5P9, LCN6, SPTLC2, CEP97, CDK5, SRP54-AS1, HMGN1, DDX6, CCT2, FMO9P, AC004381.6, ATP10A, OXA1L, SIVA1, AL022067.1,
RAB18, SENP6, LRRC28, VCL, INTS4P1, PDE3B, VSTM2A, RBBP4P2, TINCR, MIA3, MVB12B, EVL, STAT2, MTCO1P19, ASMTL, ABCC2, AC073476.1, PRAP1, NLRP11, RPL35AP21, RP11-311B14.1, RP11-697H10.1, RP11-462B18.1, SULT1A1, CCDC148,
PRP4K, CTNNB1, SDF2, THAP1, GOLM2P1, SH3GL1P3, RP11-43D4.2, ALG2, MAP3K2, EIF2B5, RP11-87N3.6, RP11-544A12.5, TMEM183A, RP11-407N8.4, HPCAL1, RBMX2, COPRS, RP11-131K17.1, TRAV37, DHX40P1, TM4SF19, NR2E3, POM121, RP5-1041C10.3, MPPE1,
QRICH1, ZNF341, AC243756.1, RPL7AP12, OR7E122P, RRP8, RP11-321E8.8, RP11-267M23.7, NSMAF, ZMIZ1, SPEF1, TCAP, THAP7, CXCR4, KRABD4, RSRC2, NET1, VRK2, RP4-590F24.1, TPM3, RESF1, USP9YP20, ZNF137P, KRT18P48, CCDC82,
ABHD17B, NIPAL1, CROCC, CTB-47B8.1, KRT71, AL596220.1, GREM2, NPM1P4, SFMBT2, FAM24B, MAT1A, PRORP, PLA2G6, AC011380.8, CTD-3233P19.7, RP3-477M7.6, NOL7, NANOGNB, RP11-781M16.1, CTD-2583A14.1, TRBV10-2, RP11-312P21.2, MDP1, SPDYE10, AMZ1,
KIF22, HNRNPKP2, DNAAF6, CELA3B, ATP5MC1P5, NCR3LG1, KANSL2, VDAC1P10, ABHD12, FABP5P12, PRSS29P, DHRSX, ZBTB18, SRPK3, GSK3B, MRPS36P4, SRSF7, AADACL2, RP11-893G17.4, PLEKHA8, ZZEF1, ILDR2, FAF1, STT3B, KLHL11,
RBFOX3, PIGCP1, PPIAL4E, FABP5P11, RP11-458I7.1, TRAF3, TNFSF8, RNLS, FBXL6, LRIT3, ZNF34, PLEKHA1, FO538757.1, RP3-522J7.5, TMEM17, UBTFL8, RPL39P40, GAPDHP46, AASDHPPT, AC016691.2, CTCF, KCTD7, SPHAR, OSGEPL1, TRIM61,
NOL4, UBALD1, SNAP47, CTD-2347I17.1, ANKRD13C, AZGP1, TASP1, CDCP1, IGSF10, RP11-96J19.1, ACOXL, KCNT1, WASH3P, GNA14, FHIP2A, BRD10, WDR70, HEBP2, IFFO1, RPL35AP33, BRAFP1, EPDR1, SDHB, OR4K12P, RBBP7

Transcription factor: ZBTB1 (zinc finger and BTB domain containing 1)
